germ cell ionizing radiation response variant WBPhenotype:0000712
Caenorhabditis elegans, WormEnrichr library RNAi Phenotypes WormBase 2018

Set type: genes associated with a phenotype

Genes (23):
- atl-1 (Serine/threonine-protein kinase ATR;non-specific serine/threonine protein kinase)
- atm-1 (Serine/threonine-protein kinase ATM)
- C25A1.16 (uncharacterized protein)
- ccnk-1 (Cyclin-like domain-containing protein)
- drh-3 (Helicase ATP-binding domain-containing protein)
- eel-1 (HECT-type E3 ubiquitin transferase)
- exos-3 (Exosome complex component RRP40)
- fath-1 (Fatty acid 2-hydroxylase)
- hrg-13 (Heme Responsive Gene)
- ina-1 (Integrin alpha ina-1)
- ing-3 (Inhibitor of growth protein)
- nobh-1 (RNA-binding protein NOB1)
- nola-3 (Putative H/ACA ribonucleoprotein complex subunit 3)
- pcyt-1 (Putative choline-phosphate cytidylyltransferase;choline-phosphate cytidylyltransferase)
- rad-51 (DNA repair protein RAD51 homolog)
- rme-2 (EGF-like domain-containing protein)
- rpa-1 (putative replication factor A 73 kDa subunit)
- sex-1 (Steroid hormone receptor family member cnr14)
- spo-11 (DNA topoisomerase (ATP-hydrolyzing);Meiotic recombination protein spo-11)
- sup-37 (C2H2-type domain-containing protein)
- tyr-2 (ShKT domain-containing protein)
- tyr-3 (Putative tyrosinase-like protein tyr-3)
- Y111B2A.12 (WD_REPEATS_REGION domain-containing protein)
